Organism: Homo sapiens
Source: ChIP-Atlas target genes
Method: ChIP-seq peaks within 5 kb of the transcription start site, averaged over public experiments; at most 1,000 genes are listed

Genes ranked by mean peak score (999):
FRG2C, FRG2, OR2T1, PCNP, RPEL1, COL23A1, RPS29, EEF1A1, GSTA4, DUX4, OPRL1, LKAAEAR1, DVL3, USP17L22, USP17L20, RNF169, HGC6.3, ACTB, LOC102724652, CRYAA, FANK1, SEC23B, USP17L21, USP17L12, USP17L11,
GOLGA3, SLC5A1, TSPYL4, DSE, USP17L15, USP17L18, CYBRD1, USP17L19, PARP2, KRT1, H1-7, BCKDK, LRIG2, SERPINF2, SLC2A11, ALDH3B2, SRPRB, RPH3AL, C5orf34, PPP2R5A, GAGE2C, GAGE2B, GAGE2A, EIF5AL1, GAPDH,
RGPD3, TSPY1, PIN4, ARHGAP19, FTH1, RNASE10, ARHGAP39, RPL21, CADM2, ANKRD20A1, TSPY3, TSPY10, COLEC11, ZNF595, SEC63, NOTCH2NLA, XPO5, POLH, NUTM2A, CSF1R, LOC389831, RGPD2, RGPD1, MRTFA, USP17L17,
TSPY8, NBPF1, PSPC1, SLC38A9, TSPY4, PRAMEF33, TBC1D5, SCGB1C1, THOC3, ARHGEF5, THBS4, OOEP, TTC5, LDHC, ZFP37, RGPD6, AMDHD1, TAFA1, KRTAP4-12, KRT5, C5orf58, HLA-F, GAGE12F, CTNNA3, KRTAP13-3,
GAGE12H, GAGE12E, GAGE12D, GAGE12C, H3-5, AHR, OR8B3, CLEC12A, ELAVL4, FAM153B, SLC26A5, AGK, PALM2AKAP2, KRTAP2-4, KLF7, LEPR, SERP1, PABPC1, FOXD4L4, EIF2A, PRMT2, PCDHB4, FASTKD1, SLC25A24, CCKBR,
PTPN20, HECW2, UGT1A3, KRTAP4-6, FN1, STK33, LSM6, NCAM2, JAM2, OVCH1, HTR4, COX8C, FGF20, KRTAP1-1, FOCAD, TOPAZ1, GAGE8, GAGE2E, GAGE2D, GAGE13, PRAMEF15, POTEH, PDE3A, KRTAP2-1, CYLD,
PLCE1, LORICRIN, RTP4, PCDHB5, TUBB, PELI2, WDR72, OR8S1, NPTN, IFNAR1, PCDHB14, CCDC184, ARGLU1, FTMT, ATP8A2, SESTD1, APBB1IP, TEX46, KDM1A, IRGM, CCN2, TP63, IGSF11, MRGPRX3, IKZF5,
FGF14, ACADSB, ZFHX3, SDK1, PRB4, MYRIP, CTNNA2, CLDN10, SORCS1, PCDHB3, CHST10, CHIC2, CARTPT, GOLGA6L4, ZNF329, UBE2E3, CDCA7, ANKRD18B, TNFRSF6B, NKX2-4, KCNJ6, CTAGE8, CTAGE4, TRPM3, TMEM245,
CCNA2, ASXL3, RBM11, PDE4D, PCDHGB1, SHTN1, PROK2, PRKAA2, NPY5R, GSDME, UBA3, TMEM108, RNF146, ITPRID2, CCDC91, ARL6IP5, ZNF280D, TMX3, RFC4, FDX1, CCDC102B, BTBD3, GTF2A1L, FRMD3, DSG2,
APOE, OSBPL8, ABCC6, MCHR2, TSPYL5, MATCAP2, FYN, RBMS1, UTS2B, SCAF4, KRTAP9-2, KRTAP10-3, KCNE4, GTF3C2, FAM53C, CHODL, CDC25C, CCDC50, ANKRD6, KRTAP9-4, GAGE12G, C14orf39, TMX2, SLC13A3, PON3,
MTMR7, MED19, HYCC1, SRSF7, SAMD13, PLAGL1, PARD3B, PCDHB10, OTUD1, FZD4, TES, ELOVL7, DNAH9, DBX2, ZNF286A, SRPK1, NFE2L3, CHRM3, PTGDR, DAB1, CWH43, TNFSF11, SPACA1, OR2A42, OR10AC1,
MOXD1, KRTAP2-3, KRTAP2-2, ETV3, TTBK2, TERT, LRRC74A, GOLGA6D, FBXO33, DNAJA1, CCDC170, APTX, TGFBR3, AFG2B, RNF175, GATM, B4GALT6, ZBTB10, PCDHGA3, MRFAP1, ZNF667, SYK, POTEJ, ME3, IGSF3,
HMGN1, FAM86B1, ANKRD36B, RGS3, RASA2, PRDM5, MAP7, GTF3A, CCDC3, BFSP1, TICAM2, SNX18, RAVER2, PGAP4, APCDD1, PSMA1, PDE3B, ACSL5, SOD1, NHLRC1, IGFBP3, CDK1, ZNF385B, TRIM44, POM121L12,
PDHX, PCDHB6, MYO1B, APIP, USP47, SLC5A7, SEC62, REM1, PXMP2, POLE, NBN, MYO6, GAGE7, GAGE6, GAGE5, GAGE4, GAGE12I, GAGE12B, DEFB124, CRYBG3, CPT2, UNC5D, SDR16C5, SCGB1C2, CALML3,
ACAP2, TMEM202, SLC35F4, PRKACB, UBQLN1, TMBIM4, RBM5, PDCD5, HLA-G, SULT1B1, SAYSD1, RTP1, MRPL39, KATNAL1, PRTG, PKD2, NUTM2B, SPX, SNX32, SLC24A2, MGARP, MAP3K7CL, GTF2IRD2B, CHN1, CCT8,
RTN4, NT5C1B-RDH14, NT5C1B, ITGAV, FOXD4L5, CPE, CD163L1, CCDC149, ARHGEF3, ANKRD36C, PCDHB11, KDM3B, GABRB2, CTHRC1, CNTN4, SYNE2, MATN3, KLF5, ANKRD60, VPS37C, HNRNPU, HGSNAT, NRG1, NAPB, IQSEC3,
HMGCR, GRIK1, FAH, TTC28, SYT14, ROPN1, QSOX1, OR4K3, CBLB, ZAR1, SLC35F1, RYR2, RNF180, RBM4, KHDRBS2, FAM107B, SLC35A5, SH3GL2, N4BP2L1, CMTM1, WASF3, SLC25A2, SLC16A7, NUDT3, GBP2,
COPRS, C1GALT1C1L, ADAM12, PTH2R, MST1L, LRRTM1, KNSTRN, KLHL41, ECRG4, CDH7, BRAF, TANC2, OSBP, MAST4, UBE2QL1, SLC25A46, SCAI, RASAL2, PTPRD, PHC2, MGAT4D, CSNK1G3, ST8SIA6, SLC35G5, RELN,
RASGRF2, POLK, MIA3, IFI27L1, HSPE1-MOB4, HSPE1, HSPD1, DDX24, CERT1, C7orf25, RAB3IP, NRXN1, KCNV2, GNPTAB, DNAJC3, DCLK1, CYRIB, CBR1, VANGL1, SDCBP, ERG, ELMOD1, ZBTB14, SEMA6D, POLR3G,
PLA2G7, PDE1B, MBLAC2, CHST9, PIGF, EHBP1, DAZ4, CTXND1, CRIPT, C12orf42, BEND5, TMEM106B, SLC35B4, PCNX2, MTX3, PLCB4, IFIT5, GALC, EIF2AK4, SUSD5, SLC10A4, FRMD4B, FAM117A, CCDC178, ZNF124,
SUSD6, STX2, LOC102723623, GOLGA6L22, FEM1B, DIP2A, ZFC3H1, THAP2, SLC1A6, RXYLT1, RAB37, OR2AT4, ITGA8, HS3ST2, FAM110B, ASCL4, USP17L5, USP17L30, USP17L29, USP17L28, USP17L27, USP17L26, USP17L25, USP17L24, SLC9A2,
METTL16, UPK3BL1, SPDYE2B, SPDYE2, RTN1, MKLN1, LAMA3, C21orf91, TMEM231, STAM2, LMNA, MACF1, GPR63, DACT1, BMP2K, AGAP6, ZDBF2, TMEM200A, SYCP3, SPTAN1, SDC4, SAMD3, QRFPR, QDPR, LSS,
GMPS, GJD4, DLAT, CLRN2, TFAP2D, PCBP3, NEUROD6, NAT2, CERS6, ZSCAN4, STOX2, STK17A, OR2L13, OR2AJ1, MRTFB, FANCF, BTG1, ARHGAP29, PRTFDC1, OARD1, NFYA, FAXC, ERMP1, BAG2, ZNF530,
TIAM1, TAF4B, RIOX2, P4HA1, NAT10, LRRN4, KRTAP4-5, KCNS1, GASK1B, BHMT, ASTN1, ANAPC10, ABCE1, ZNF75A, ZDHHC20, UBR4, TIGD7, SLC25A4, PREPL, HIVEP1, CAMKMT, ALDH1A2, PRR23B, OR1E3, NT5E,
NT5DC1, MICU3, MARK1, ITGBL1, IFNGR2, CIBAR1, ASNS, UBA6, TCP11, SLC6A17, KLHL32, CD1D, CAST, ZFP91, TMEM273, SYNJ1, MGAT4A, LPXN, FAM217A, CTNNB1, TEX56P, ARAP2, ANXA3, ADIPOR1, THSD7A,
CT45A10, BICD1, UBE2D1, UAP1, TPTE, S1PR3, PABPN1, NUDT4B, MARCHF1, LGALS8, HAPLN1, UBE2E1, TACR3, STK32B, NPDC1, IQGAP3, HDGFL1, GLRB, ENTPD2, ADI1, ACADM, TEX26, PLSCR2, LOC100287896, LIPT2,
KLHL7, GMDS, CTNNAL1, CHL1, SPMIP4, ASF1A, ARHGAP20, ZNF804B, ZNF470, TRPA1, DYNLT2, GOLGA6L9, FREM3, ERMARD, CD302, ADAM19, ACTRT3, SMAD1, NFKBIZ, CFAP221, C18orf63, TRAF6, TIMP4, STIMATE-MUSTN1, STIMATE,
SSR3, SCCPDH, RAG1, PREX2, POU5F1B, OSBPL1A, NUDCD1, NECAB1, MEIKIN, LNPK, IMMP2L, IL20RA, ASXL1, ANKS1B, ACTL7B, ACOXL, ZFAND4, ZAR1L, UBXN4, TMEM150C, PIGW, MYO19, LPCAT2, KIN, ISCA1,
GBP5, ERAP1, COLGALT2, BRCA2, BAGE4, BAGE3, BAGE, ATP5F1C, ARL5A, ANTXR2, STON1-GTF2A1L, STON1, SNTB1, SDC2, RMDN2, PSPH, POMP, PDE4DIP, MCTP1, CT45A3, CEP152, CCT6A, ALPK3, USP25, TGFBR1,
PCDHB2, MIB1, KIAA1755, DEFB4B, CHD1L, BMAL2, YBX3, VANGL2, UBE2E2, SPAG11B, SPAG11A, SNX4, RTCA, ROCK2, RCN2, NTSR2, MINAR1, KIF5C, CYP4X1, CDH8, CDH20, C2orf69, BZW1, TMEM170B, SMIM17,
PPARD, MOSMO, MBD3L3, JPH1, CSRNP2, CRY1, ABTB3, AFAP1L1, ACTR8, TULP4, SVOPL, SCARB1, RHOBTB1, NAXD, LIN7A, KIF23, H4C15, H4C14, EYA4, EDNRA, CYP4F11, ARNT2, ANKRD50, USP53, TMX4,
TMEM106C, SSX2IP, SPANXB1, SLC39A10, SH3BGRL2, NRIP3, MIS18A, KRTAP4-2, IER5, DUSP10, DRC1, CR1L, BTG3, ZBTB8B, WASHC1, SPO11, RNF149, PRPH2, NOTCH2, DPY19L4, CXCL1, CRPPA, CDKN2B, CDC16, SMAP1,
SETD3, SERPING1, SATB1, RTP3, RAB7A, PRKG2, NFRKB, NCOA7, MACIR, LY6K, DNAAF11, GALNT3, DEUP1, CLDN4, CCNK, ARSB, TMPRSS3, SPATA9, SF1, SET, RHOBTB3, PTPN2, PIAS1, PDE6D, NALCN,
F3, COPS7B, CCDC6, ZNF197, TTLL5, TSHZ2, TBC1D9, TAMM41, STON2, STEAP4, SOHLH2, SLC4A7, SFXN1, RFXAP, RALGAPA1, PTP4A1, PSG1, PHACTR2, PCDHB15, PARP14, NMUR2, MYO3A, MTX2, MRPS30, MFAP3,
MET, MEI4, MAP4K4, MAGEF1, KRTAP9-7, KRTAP4-3, KRT72, KDR, KCTD1, IFT57, IFIH1, HMSD, GCA, GADD45A, FBXL5, FAM181B, FAM114A2, FAM114A1, ERI3, ERG28, DYNC1I2, CTSO, COL11A1, CEP126, CA3,
C9orf72, BOD1, ANGPTL5, AKAP11, ACTR3C, SH3YL1, PAPOLB, LIPI, ILDR1, HDDC2, ARB2A, ETNK1, CNTNAP5, CDK17, CDADC1, ATP1B3, ASAP1, ANKEF1, ACP1, TRIM5, TPK1, STK4, SPAG5, SFSWAP, RFX3,
OAZ3, NOVA1, NFAT5, BLTP2, INKA2, IFI6, HSD17B4, HMGCLL1, FAM162A, EXOC6, EBNA1BP2, DNAJC9, DDX20, CREG2, CMYA5, CFAP57, MIX23, POPDC1, ZSCAN31, VWA2, UBE2N, TTI1, TBC1D30, RPRD1B, RIPPLY2,
RANBP9, PWWP2A, PITPNB, NXF1, NRDC, NPM1, MCUR1, KIAA1958, GOLGA6C, DOCK8, DENND11, HSDL2-AS1, ZNF609, TMEM229A, SEMA4F, RNF113B, RNF10, PHLDB2, PDRG1, PABPC3, MYO1D, MTUS1, KCNE3, HECTD2, GFPT1,
EIF4A1, EIF2AK3, DIXDC1, CEP112, ANXA5, ANGEL1, ZSCAN5A, SPATS2L, SPATA31C2, SESN3, RAD23B, QPCT, PTPN1, PCDHB8, PCDHB7, NEK5, NDEL1, MYLIP, MAL2, LOC150051, KRTAP23-1, LOC102723475, GATAD1, FAM120B, ELL2,
EBPL, CPD, C1QTNF8, ARPC2, ZFP69, NPHP1, NIPAL4, MPZL1, LHFPL3, ETNPPL, CNNM2, CLINT1, ATG14, BMAL1, TNFRSF19, TAF3, SPINK2, SLC25A40, RPL29, RAB23, PROKR1, PAQR8, NKAIN2, MZT1

Factor: PBXIP1 (PBX homeobox interacting protein 1)
